Organism: Homo sapiens
Source: Enrichr library BioPlex 2017
Set type: proteins that physically interact with the named protein or belong to its complex
Resource: http://bioplex.hms.harvard.edu/

Genes (17):
- EGFL8 (EGF like domain multiple 8)
- EFEMP1 (EGF-like fibulin extracellular matrix protein 1)
- PROZ (protein Z, vitamin K dependent plasma glycoprotein)
- KLRG2 (killer cell lectin like receptor G2)
- GRN (granulin precursor)
- PLA2G10 (phospholipase A2 group X)
- SPINT2 (serine peptidase inhibitor, Kunitz type 2)
- HLA-DPA1 (major histocompatibility complex, class II, DP alpha 1)
- ADAM21 (ADAM metallopeptidase domain 21)
- A2M (alpha-2-macroglobulin)
- PIGT (phosphatidylinositol glycan anchor biosynthesis class T)
- DLK1 (delta like non-canonical Notch ligand 1)
- OLFM2 (olfactomedin 2)
- ADAM33 (ADAM metallopeptidase domain 33)
- NELL1 (neural EGFL like 1)
- VWCE (von Willebrand factor C and EGF domains)
- NELL2 (neural EGFL like 2)

Set: EGFL7
